GO term: NAD DNA ADP-ribosyltransferase activity
Species: Macaca mulatta
Database: Gene Ontology annotations
Description: Catalysis of the transfer of the ADP-ribose group of NAD+ to a residue in double-stranded DNA.
Identifier: GO:0140294
Parent terms: is a pentosyltransferase activity
Aspect: molecular function
Evidence codes: IEA electronic annotation

Genes annotated directly (3):
- PARP2 (poly(ADP-ribose) polymerase 2): enables, IEA
- PARP3 (poly(ADP-ribose) polymerase family member 3): enables, IEA
- PARP1 (poly(ADP-ribose) polymerase 1): enables, IEA
